Set: H cell(WBbt:0008596)
Species: Caenorhabditis elegans
Database: WormEnrichr library Anatomic Associations WormBase 2018
Set type: genes associated with an anatomical structure

Genes (11):
cdh-3, ceh-16, cye-1, egl-18, lin-22, lon-3, nhr-168, peb-1, rnt-1, unc-130, unc-23
